gga-miR-204
Gallus gallus, miRDB v6.0

Method: targets predicted by MirTarget, scored from 50 to 100; a score above 80 is most likely real

Predicted targets, score 80 to 90 (150):
ARVCF, GEN1, RNF170, ZFYVE26, MFN2, SYT9, ANAPC10, PPP2R2C, KATNAL1, RIT2, USP12-like, CCNT2, TRIP11, ADAMTS9, GOSR1, PPP1CC, NEURL1, MEGF9, FUT9, STXBP5, EDN2, LIN54, SPINT1, TRMT13, SH3BP5,
KLF12, LPCAT2, TPRG1L, CHN2, ATP9A, ABL2, RPS6KA3, SH3BGRL, HAPLN1, ATRN, PLA2G15, ITPR2, THAP6, RPS19BP1, ATP10B, ADAMTSL2, IGF2R, SMS, MCEE, RPS6KA5, NRBF2, FGF20, TADA2B, PUM2, GRAMD1B,
EXOSC10, MATN3, LOC427948, ANKRD27, SCNN1G, RAD51B, CCDC110, OPRK1, NTN4, ZBTB20, LIMA1, NR3C2, PLXDC2, FHOD3, SF3B5, PTPRT, NUP210, EZR, SMYD3, RBFOX3, CAMK1D, GPR12, CRTAM, WWC3, CHORDC1,
ANKFY1, MON2, NAT8L, ADRA2C, SALL3, FAM168B, GMFB, AKR1E2, ASXL3, EEF1E1, DLG5, ADHFE1, MRPL3, CAPN9, ZNF521, RHOT1, MAGI1, PABPN1L, ANO6, SLC18A2, MTMR1, FSHB, DLG1, SEC63, RALGPS1,
GPD1L, ADAMTS6, CETN3, JAKMIP2, ZFHX3, NFATC3, RAB23, PLD4, PDZK1IP1, MYT1, SLC9A7, CSMD3, PPP1R2, SLC38A12, NOD1, ITGA2, BMP10, IGDCC3, BTAF1, VGLL3, TROVE2, ADAMTS15, BCL11A, IGSF9B, RCBTB2,
MLF1, RAB10, TLCD5D, DLX5, IPO5, RAB11AL, FARP1, IDS, CREB3L2, RIMS2, RAB10L, LOC770026, DLX1, GPRIN3, PPP1R8, MYOCD, BCR, DCUN1D3, CTNND2, CCDC88A, KIFC2, GABRA1, RECQL, ZFHX4, GABRD

Predicted targets, score 90 to 100 (119):
- AACS (acetoacetyl-CoA synthetase)
- ABRAXAS2 (abraxas 2, BRISC complex subunit)
- ACOD1 (aconitate decarboxylase 1)
- ACSL4 (acyl-CoA synthetase long chain family member 4)
- ADAMTS5 (ADAM metallopeptidase with thrombospondin type 1 motif 5)
- ADPRH (ADP-ribosylarginine hydrolase)
- ADPRHL2 (ADP-ribosylhydrolase like 2)
- AGPAT4 (1-acylglycerol-3-phosphate O-acyltransferase 4)
- ALKBH1 (alkB homolog 1, histone H2A dioxygenase)
- ANGPTL7 (angiopoietin like 7)
- ANKMY2 (ankyrin repeat and MYND domain containing 2)
- ANKRD13A (ankyrin repeat domain 13A)
- ANKRD13C (ankyrin repeat domain 13C)
- AP1S2 (adaptor related protein complex 1 sigma 2 subunit)
- AP2A2 (adaptor related protein complex 2 alpha 2 subunit)
- AP3M1 (adaptor related protein complex 3 mu 1 subunit)
- ARL8B (ADP ribosylation factor like GTPase 8B)
- ARRDC4 (arrestin domain containing 4)
- ATF2 (activating transcription factor 2)
- BICC1 (BicC family RNA binding protein 1)
- BIN1 (bridging integrator 1)
- BIRC6 (baculoviral IAP repeat containing 6)
- BMPR1A (bone morphogenetic protein receptor type 1A)
- C19orf12 (C19orf12 homolog)
- C2CD2 (C2 calcium dependent domain containing 2)
- C6orf89 (C6orf89 homolog)
- CAMK2N1 (calcium/calmodulin dependent protein kinase II inhibitor 1)
- CCDC6 (coiled-coil domain containing 6)
- CD2AP (CD2 associated protein)
- CGNL1 (cingulin like 1)
- CLMP (CXADR like membrane protein)
- COX10 (COX10, heme A:farnesyltransferase cytochrome c oxidase assembly factor)
- CREB5 (cAMP responsive element binding protein 5)
- CRKL (CRK like proto-oncogene, adaptor protein)
- CSE1L (chromosome segregation 1 like)
- DMTF1 (cyclin D binding myb like transcription factor 1)
- DNAAF9 (dynein axonemal assembly factor 9)
- DNAJC13 (DnaJ heat shock protein family (Hsp40) member C13)
- DPM2 (dolichyl-phosphate mannosyltransferase subunit 2, regulatory)
- DVL2 (dishevelled segment polarity protein 2)
- ELL2 (elongation factor for RNA polymerase II 2)
- EPGN (epithelial mitogen)
- EPHA5 (EPH receptor A5)
- EPHA7 (EPH receptor A7)
- EPHB2 (EPH receptor B2)
- ERBIN (erbb2 interacting protein)
- EXOC6B (exocyst complex component 6B)
- FBN2 (fibrillin 2)
- FRS2 (fibroblast growth factor receptor substrate 2)
- GLI2 (GLI family zinc finger 2)
- GLIS3 (GLIS family zinc finger 3)
- GMIP (GEM interacting protein)
- GPBP1L1 (GC-rich promoter binding protein 1 like 1)
- HAPSTR1 (HUWE1 associated protein modifying stress responses)
- HGSNAT (heparan-alpha-glucosaminide N-acetyltransferase)
- INO80D (INO80 complex subunit D)
- INSIG1 (insulin induced gene 1)
- IRF6 (interferon regulatory factor 6)
- ITPR1 (inositol 1,4,5-trisphosphate receptor type 1)
- JPH3 (junctophilin 3)
- LAMP1 (lysosomal associated membrane protein 1)
- LARGE1 (LARGE xylosyl- and glucuronyltransferase 1)
- MAFK (MAF bZIP transcription factor K)
- MAP1LC3B (microtubule associated protein 1 light chain 3 beta)
- MARCHF4 (membrane associated ring-CH-type finger 4)
- MGAT3 (beta-1,4-mannosyl-glycoprotein 4-beta-N-acetylglucosaminyltransferase)
- NBEA (neurobeachin)
- NOVA1 (NOVA alternative splicing regulator 1)
- NTM (neurotrimin)
- NTRK2 (neurotrophic receptor tyrosine kinase 2)
- NUBP2 (nucleotide binding protein 2)
- ONECUT2 (one cut homeobox 2)
- P2RY14 (purinergic receptor P2Y, G-protein coupled, 14)
- PDHX (pyruvate dehydrogenase complex component X)
- PIK3IP1 (phosphoinositide-3-kinase interacting protein 1)
- PNPLA3 (patatin like phospholipase domain containing 3)
- PTPN21 (protein tyrosine phosphatase non-receptor type 21)
- RAB22A (RAB22A, member RAS oncogene family)
- RABGAP1L (RAB GTPase activating protein 1 like)
- RASA3 (RAS p21 protein activator 3)
- REEP2 (receptor accessory protein 2)
- RERE (arginine-glutamic acid dipeptide repeats)
- RNF128 (ring finger protein 128, E3 ubiquitin protein ligase)
- SAMD4A (sterile alpha motif domain containing 4A)
- SCML2 (Scm polycomb group protein like 2)
- SH3PXD2A (SH3 and PX domains 2A)
- SHISA5 (shisa family member 5)
- SIRT1 (sirtuin 1)
- SKIDA1 (SKI/DACH domain containing 1)
- SLC10A7 (solute carrier family 10 member 7)
- SLC12A7 (solute carrier family 12 member 7)
- SLC1A6 (solute carrier family 1 (high affinity aspartate/glutamate transporter), member 6)
- SLC38A7 (solute carrier family 38 member 7)
- SMG7 (SMG7, nonsense mediated mRNA decay factor)
- SNAP47 (synaptosomal associated protein 47)
- SPOPL (speckle type BTB/POZ protein like)
- SPRED1 (sprouty related EVH1 domain containing 1)
- ST7 (suppression of tumorigenicity 7)
- ST8SIA1 (ST8 alpha-N-acetyl-neuraminide alpha-2,8-sialyltransferase 1)
- STX18 (syntaxin 18)
- SZRD1 (SUZ RNA binding domain containing 1)
- TBC1D4 (TBC1 domain family member 4)
- TCF12 (transcription factor 12)
- TFAP2B (transcription factor AP-2 beta)
- TM6SF1 (transmembrane 6 superfamily member 1)
- TMEM120A (transmembrane protein 120A)
- TMEM50B (transmembrane protein 50B)
- TMOD3 (tropomodulin 3)
- TOX3 (TOX high mobility group box family member 3)
- TPPP (tubulin polymerization promoting protein)
- VCL (vinculin)
- XKR6 (XK related 6)
- XRN1 (5'-3' exoribonuclease 1)
- XYLT1 (xylosyltransferase 1)
- ZBTB7C (zinc finger and BTB domain containing 7C)
- ZCCHC24 (zinc finger CCHC-type containing 24)
- ZNF423 (zinc finger protein 423)
- ZNF592 (zinc finger protein 592)
- ZNF800 (zinc finger protein 800)

Transcript models since retired from RefSeq, score 80 or more (171):
XM_001233410, XM_001234538, XM_004935074, XM_004936179, XM_004938330, XM_004938794, XM_004939804, XM_004941723, XM_004942264, XM_004943320, XM_004943321, XM_004943322, XM_004943394, XM_004946986, XM_004946990, XM_004946993, XM_004949280, XM_004949281, XM_004949282, XM_004949283, XM_004949285, XM_004949286, XM_004949382, XM_004950820, XM_015274333,
XM_015274336, XM_015274341, XM_015275834, XM_015276099, XM_015276101, XM_015276182, XM_015276183, XM_015276421, XM_015276428, XM_015276456, XM_015277145, XM_015277146, XM_015277408, XM_015277409, XM_015277519, XM_015277523, XM_015277530, XM_015277561, XM_015277606, XM_015277608, XM_015277610, XM_015278173, XM_015278174, XM_015278175, XM_015278176,
XM_015278177, XM_015278178, XM_015278179, XM_015278205, XM_015278645, XM_015278646, XM_015278647, XM_015278648, XM_015278767, XM_015278901, XM_015278902, XM_015279699, XM_015279781, XM_015279783, XM_015279854, XM_015280251, XM_015280252, XM_015280412, XM_015280413, XM_015280426, XM_015280430, XM_015280432, XM_015280443, XM_015280444, XM_015280445,
XM_015280446, XM_015280448, XM_015280450, XM_015280556, XM_015280597, XM_015281094, XM_015281665, XM_015282980, XM_015282981, XM_015282982, XM_015284959, XM_015284964, XM_015284965, XM_015284966, XM_015284967, XM_015284971, XM_015285179, XM_015285185, XM_015285194, XM_015285826, XM_015285827, XM_015286046, XM_015286063, XM_015286613, XM_015286614,
XM_015286616, XM_015286808, XM_015287355, XM_015287398, XM_015287550, XM_015287564, XM_015287964, XM_015288648, XM_015288813, XM_015289594, XM_015289787, XM_015289803, XM_015289804, XM_015289805, XM_015289809, XM_015289811, XM_015289812, XM_015289813, XM_015289814, XM_015289818, XM_015290300, XM_015290301, XM_015290302, XM_015290617, XM_015291008,
XM_015291186, XM_015291402, XM_015291565, XM_015291567, XM_015291610, XM_015291611, XM_015291612, XM_015291613, XM_015292274, XM_015292324, XM_015292400, XM_015292433, XM_015292438, XM_015293043, XM_015293052, XM_015293054, XM_015293637, XM_015294033, XM_015294823, XM_015294906, XM_015294907, XM_015294910, XM_015294913, XM_015295168, XM_015295171,
XM_015295172, XM_015295173, XM_015295682, XM_015295971, XM_015296519, XM_015296783, XM_015296784, XM_015296785, XM_015296786, XM_015296788, XM_015297107, XM_015297142, XM_015298555, XM_015300112, XM_015301620, XM_015302302, XM_413790, XM_414420, XM_415687, XM_417344, XM_420892
